Organism: Drosophila melanogaster
Source: Gene Ontology annotations
Aspect: molecular function
Evidence codes: IDA direct assay; IEA electronic annotation

Genes annotated directly (1):
- agt (O-6-alkylguanine-DNA alkyltransferase): enables, IDA PMID:10101186; IEA

GO term: methylated-DNA-[protein]-cysteine S-methyltransferase activity
Catalysis of the reaction: DNA (containing 6-O-methylguanine) + (protein)-L-cysteine = DNA (without 6-O-methylguanine) + protein S-methyl-L-cysteine.
Identifier: GO:0003908
Synonyms: DNA-6-O-methylguanine:[protein]-L-cysteine S-methyltransferase activity; MGMT
Parent terms: is a S-methyltransferase activity; is a protein methyltransferase activity
